Set: MP_VESTIBULAR_GANGLION_DEGENERATION
Species: Mus musculus
Database: MSigDB 2026.2.Mm, Mammalian Phenotype Ontology
Description: loss of the group of bipolar sensory nerve cell bodies concerned with equilibration that form a swelling on the vestibular part of the eighth cranial nerve in the fundus of the internal acoustic meatus
Exact source: MP:0004298

Members (5):
Pou4f3, Kcnj10, Myo6, Bdnf, Pjvk
